# negative regulation of mesenchymal cell apoptotic process involved in metanephros development (GO:1900212)

Organism: Homo sapiens
Source: miEAA, GO Annotations indirect mature

microRNAs (38):
- hsa-miR-100-3p
- hsa-miR-1180-5p
- hsa-miR-1207-5p
- hsa-miR-1237-5p
- hsa-miR-1252-5p
- hsa-miR-1321
- hsa-miR-146b-5p
- hsa-miR-199a-5p
- hsa-miR-199b-5p
- hsa-miR-2277-5p
- hsa-miR-3148
- hsa-miR-3184-5p
- hsa-miR-3200-5p
- hsa-miR-345-5p
- hsa-miR-423-5p
- hsa-miR-4270
- hsa-miR-4441
- hsa-miR-4488
- hsa-miR-4649-5p
- hsa-miR-4688
- hsa-miR-4697-5p
- hsa-miR-4739
- hsa-miR-4756-5p
- hsa-miR-4763-3p
- hsa-miR-486-3p
- hsa-miR-5090
- hsa-miR-570-3p
- hsa-miR-6721-5p
- hsa-miR-6729-5p
- hsa-miR-6743-5p
- hsa-miR-6754-5p
- hsa-miR-6775-5p
- hsa-miR-6805-5p
- hsa-miR-7106-5p
- hsa-miR-7114-3p
- hsa-miR-744-5p
- hsa-miR-766-5p
- hsa-miR-8068
